TG(24:1(15Z)/22:6(4Z,7Z,10Z,13Z,16Z,19Z)/18:3(9Z,12Z,15Z))
Homo sapiens, Harmonizome dataset HMDB Metabolites of Enzymes

Link: http://www.hmdb.ca/metabolites/HMDB52374
Set type: metabolite
Association: protein-metabolite associations by manual literature curation
Measurement: association by literature curation

Genes (34):
APOA1, APOA4, APOA5, APOB, APOC3, APOE, CD36, CEL, CES1, CETP, CPT1A, CPT1B, CPT2, DGAT1, DGAT2, LIPA, LIPC, LIPE, LIPF, LIPG, LPL, MGLL, MOGAT1, MOGAT2, MOGAT3,
MTTP, P4HB, PLB1, PNLIP, PNLIPRP1, PNLIPRP2, PNPLA3, PNPLA4, SLC27A1
